# Mouse 332 L6 CT ENTm

Organism: Mus musculus
Source: Enrichr library Allen Brain Atlas 10x scRNA 2021
Set type: marker genes of a cell type
Resource: https://portal.brain-map.org/

Up-regulated or higher (7):
- Gm48742
- Brd9 (bromodomain containing 9)
- Sox11 (SRY (sex determining region Y)-box 11)
- Trib2 (tribbles pseudokinase 2)
- Arpc3 (actin related protein 2/3 complex, subunit 3)
- Sil1 (SIL1 nucleotide exchange factor)
- Wdr17 (WD repeat domain 17)

Down-regulated or lower (21):
C1ql3 Cacna2d3 Cdh10 Chchd10 Eef2 Gabrg3 Hint1 Kcnq5 Magi1 Map4 Mef2c mt-Nd3 Pam Pcdh7 Pnma8b Reep5 Rtl8a Slc2a13 Thrb Zbtb20 Zfp385b
